GO term: dihydromonapterin reductase activity
Species: Escherichia coli K-12
Database: Gene Ontology annotations
Description: Catalysis of the reaction: 7,8-dihydromonapterin + NADPH = tetrahydromonapterin + NADP+.
Identifier: GO:0071172
Parent terms: is a oxidoreductase activity, acting on the CH-NH group of donors, NAD or NADP as acceptor
Aspect: molecular function
Evidence codes: IDA direct assay; IEA electronic annotation

Genes annotated directly (1):
- folM (dihydromonapterin reductase): enables, IDA PMID:19897652; IEA
